ovarian cumulus cell
Homo sapiens, Harmonizome dataset TISSUES Text-mining Tissue Protein Expression Evidence Scores

The somatic granulosa cells surrounding the oocyte are termed cumulus cells. (BRENDA Tissue and Enzyme Source Ontology, BTO_0002236)

Set type: tissue
Association: protein-tissue associations from automated text-mining of biomedical literature
Measurement: association by text-mining

Genes (303):
CBARP, GDF9, BMP15, HAS2, TNFAIP6, AREG, EREG, GREM1, LHCGR, AMBP, GJA1, FSHR, PTGER2, PDE3A, SPAM1, PTGS2, PFKP, BTC, CYP19A1, IGF1, ATIC, AMH, ZP3, GPR3, SNRPF,
VCAN, MAPK3, ADAMTS1, NPPC, SLC39A13, ZNF33B, POU5F1B, ITIH4, MRPS2, NLRP5, SMAD2, SLC30A9, ATP5ME, EIF4ENIF1, SLC39A12, ALCAM, PGR, SLC30A6, SCAMP4, FGD3, SLC2A1, OSBPL6, PAEP, HSD3B1, POU5F1,
PTTG3P, OVGP1, LDHA, BTG4, CAMK1D, GPR12, FST, INHBA, ITPKA, OOSP1, CCNB1, ADAM17, AMHR2, TEX101, MED18, ZP2, ACR, BAX, ASZ1, DDX46, PDILT, PRKAG1, GNRH1, ISM2, BCAN,
CALR3, SLC39A9, ACSL3, NANOG, BMPR1B, IGF2R, TP53I3, MSH6, TGFB1, GJA4, ALDOA, ADAM2, AURKA, COLEC12, STAR, BMPR2, HSD3B7, SOX30, CYP51A1, ALB, ACVR1B, SLC39A10, BMP6, SDC4, PPM1K,
DPF1, CSTF2T, PDE4A, CBX4, TNFSF12, SLC30A7, ADIPOR2, CDK1, PEX19, WEE2, SLC39A7, CD44, DNTT, HYAL4, CATSPER1, LEP, AKT1, NRIP1, ADIPOR1, IFI30, BEX3, CDV3, PLG, DNMT3A, DND1,
TPST2, HAPLN1, RPS6KA2, H1-8, PRKAB1, ALDH9A1, HSPA4L, UQCRC1, IGF2, MSMO1, PRKAA2, PLA2G6, NSDHL, ADSS2, IVD, SPRY2, RBBP7, GFPT1, PTGER4, SEMA6D, MAPK1, GAPDH, PMVK, PARN, ZP1,
EIF3F, DNMT1, MVK, ADM2, OLFM1, TUBA1A, IZUMO1, TTC34, LRP5, IGF2BP3, INHA, SOX15, DUSP16, MIR184, PDE6C, SNRPN, TSPO, AKAP8, S100A10, GPX3, EGFR, AVEN, INS, FXR1, PIGM,
INHBB, MAPK14, SFRP4, HSPA4, NFIB, ZP4, HAS3, ATP5F1A, ALDH1A2, CCRL2, KIF20A, PDE8A, SF1, PRKAG3, TNIK, FCGR1A, HSP90AB1, TRIB2, NUMA1, TNFSF13, H2AZ1, PPFIA3, YBX2, FGF18, MGAT1,
IGFBP2, RPL19, PRKAA1, FGF14, FOXD3, DPPA3, PDCD1, SLC39A6, SLC30A2, U2AF2, ANGPTL1, ACADL, ADAMTS3, DAZL, SLC30A5, ESR2, ZAN, PLBD2, IGF2BP2, PRDX2, TRIB1, ITGA8, GHRHR, VNN1, RXRG,
IHH, SEMA3A, ANXA5, LPAR1, RGS11, PLCZ1, NNT, TRPM7, TAGLN2, AR, ITGB5, PFKL, SFRP2, TBC1D1, TRIM28, H3-7, PPFIA1, TNFAIP2, H3-3B, H3-3A, CMKLR2, SMAD4, RGS2, RPTOR, MAN1A1,
RARRES2, BCL2L11, BUB3, PTGS1, SLC7A6, NPR3, IL1R1, ADAMTS4, ECE2, SLC39A14, GH1, TAP1, PTGER3, SCD5, PFKM, NOS3, ADCYAP1, TNF, SLC19A1, FGF4, RARB, SEMA6A, MTNR1A, PTTG1, SCARB1,
PLAT, GJA5, MT-ATP8, YWHAH, GHR, MTNR1B, HSPH1, SLC39A8, MIR10A, GGN, PIK3CG, FUT5, AURKC, RXRB, SOD2, FIGLA, TGFB2, PDHA1, NEK8, STAT3, SLC30A4, SERPINE2, MIXL1, CCL7, FZD9,
G6PD, ADAMTS9, MIR93
